GO term: vascular endothelial growth factor production
Species: Rattus norvegicus
Database: Gene Ontology annotations
Description: The appearance of vascular endothelial growth factor production due to biosynthesis or secretion following a cellular stimulus, resulting in an increase in its intracellular or extracellular levels.
Identifier: GO:0010573
Synonyms: VEGF production
Parent terms: is a cytokine production
Aspect: biological process
Evidence codes: IEA electronic annotation; ISO sequence orthology; ISS sequence or structural similarity

Genes annotated directly (6):
- Hif1a (hypoxia inducible factor 1 subunit alpha): involved in, ISO
- Il6 (interleukin 6): involved in, ISS; ISO
- Adamts3 (ADAM metallopeptidase with thrombospondin type 1, motif 3): involved in, ISO
- Il1b (interleukin 1 beta): involved in, ISS; ISO
- Il6r (interleukin 6 receptor): involved in, ISS; ISO
- Tnf (tumor necrosis factor): involved in, ISS; IEA; ISO
